Organism: Xenopus tropicalis
Source: Alliance of Genome Resources disease annotations
Evidence codes: IEA electronic annotation

Associated genes (1):
- gata4 (GATA binding protein 4): implicated via orthology, IEA based on GATA4 (Hsa), Gata4 (Mmu)

Disease: atrial heart septal defect 2
An atrial heart septal defect type 2 that has material basis in heterozygous mutation in the GATA4 gene on chromosome 8p23.
Identifier: DOID:0110107
Synonyms: ASD2; Atrial Septal Defect 2
Parent terms: is a autosomal dominant disease; is a atrial heart septal defect
